Organism: Homo sapiens
Source: miEAA, miRWalk GO mature

microRNAs (10):
- hsa-miR-7-5p
- hsa-miR-124-3p
- hsa-miR-335-5p
- hsa-miR-16-5p
- hsa-miR-28-5p
- hsa-miR-1-3p
- hsa-miR-122-5p
- hsa-miR-375-3p
- hsa-miR-15a-5p
- hsa-miR-652-3p

microRNA set: GO0030172 troponin c binding
